# ML122 Analog

Organism: Homo sapiens
Source: Probes & Drugs

Targets (8):
- POLB (DNA polymerase beta): biochemical pActivity 4.05
- MAPT (microtubule associated protein tau): biochemical pActivity 4.75
- FFP: biochemical pActivity 4.9
- HTT (huntingtin): biochemical pActivity 4.6
- SMN1 (survival of motor neuron 1, telomeric): biochemical pActivity 8.0
- NPSR1 (neuropeptide S receptor 1): biochemical pActivity 5.0
- ALDH1A1 (aldehyde dehydrogenase 1 family member A1): biochemical pActivity 4.6
- TGR: biochemical pActivity 4.4
